Transcription factor: Ezh2 (enhancer of zeste 2 polycomb repressive complex 2 subunit)
Species: Mus musculus
Database: TFLink, small-scale evidence

Targets (14):
- Bad (BCL2-associated agonist of cell death): chromatin immunoprecipitation assay, inferred by curator [GTRD, TRRUST]; PMID 29087512, 27924024, 23065098
- Bcl2l11 (BCL2 like 11): chromatin immunoprecipitation assay, inferred by curator [GTRD, TRRUST]; PMID 23852375, 29087512, 27924024
- Ccna2 (cyclin A2): chromatin immunoprecipitation assay, inferred by curator [GTRD, TRRUST]; PMID 15077161, 29087512, 27924024
- Creb3l1 (cAMP responsive element binding protein 3-like 1): inferred by curator [TRRUST]; PMID 29087512, 25359725
- Dkk1 (dickkopf WNT signaling pathway inhibitor 1): chromatin immunoprecipitation assay, inferred by curator [GTRD, TRRUST]; PMID 29087512, 19351856, 27924024
- Hey2 (hairy/enhancer-of-split related with YRPW motif 2): chromatin immunoprecipitation assay, inferred by curator [GTRD, TRRUST]; PMID 27924024, 29087512, 22312437
- Il17a (interleukin 17A): chromatin immunoprecipitation assay, inferred by curator [GTRD, TRRUST]; PMID 29087512, 27924024, 21674483
- Il17f (interleukin 17F): chromatin immunoprecipitation assay, inferred by curator [GTRD, TRRUST]; PMID 29087512, 27924024, 21674483
- Il9 (interleukin 9): chromatin immunoprecipitation assay, inferred by curator [GTRD, TRRUST]; PMID 29087512, 27924024, 24108699
- Nanog (Nanog homeobox): chromatin immunoprecipitation assay, inferred by curator [GTRD, TRRUST]; PMID 29087512, 27924024, 21490431
- Neurog1 (neurogenin 1): chromatin immunoprecipitation assay, inferred by curator [GTRD, TRRUST]; PMID 20078939, 29087512, 27924024
- Tbx21 (T-box 21): chromatin immunoprecipitation assay, inferred by curator [GTRD, ORegAnno, PAZAR, TRRUST]; PMID 26578589, 18971253, 27924024, 29087512, 24760151
- Trp53 (transformation related protein 53): chromatin immunoprecipitation assay, inferred by curator [GTRD, TRRUST]; PMID 24006445, 29087512, 27924024
- Unc5b (unc-5 netrin receptor B): chromatin immunoprecipitation assay, inferred by curator [GTRD, ORegAnno, PAZAR, TRRUST]; PMID 26578589, 18971253, 27924024, 23307742, 29087512
